# Lateral visual area, layer 6a

Organism: Mus musculus
Source: Enrichr library Allen Brain Atlas
Set type: genes expressed above or below the brain average in a brain structure
Resource: http://www.brain-map.org/

Up-regulated or higher (301):
Zfp560, Fndc3a, Stub1, Rbm15b, ZNF648, Sdk2, Arhgap31, Elk3, Lyar, Rpusd1, Abca3, Men1, Lpcat3, Casp7, Glis1, Ppp1r10, Siglecg, Ssr4, Fem1a, Gpr161, Tut1, Arid4b, Ros1, Nudt14, Dab2ip,
Hmgcr, Mindy4, Gng12, Atp13a1, Synj2, Dpy30, Dus1l, Strc, Opn4, Yme1l1, Sarnp, Cnot1, Pstpip2, Ephb6, Cdkn1a, Nr3c1, Hnrnpc, Cdh26, Slc25a43, Sytl2, Spink5, Trpc4ap, Syt13, Ptx3, Adamts9,
Esrp1, Pik3r5, Tead2, Nme4, Nfyb, Gosr1, Rars2, Zfp637, Jam3, KIAA1462, Ddx25, Igsf21, Yju2, Fuca2, Anapc7, Lhfpl1, Rgs3, Tent2, Usp36, Kat14, Gnl2, Apbb1, Ankra2, Ccn1, Sec16a,
Ppid, Dnajc8, Atp6v1e2, ZNF790, Trpc5, Llgl2, Aven, Ubiad1, Satb1, Faf2, Tbc1d24, Hs3st2, Gpr21, Fbrs, Slc10a7, Akirin1, Slc1a5, Ammecr1l, Dnajc21, Tfpt, Rab11fip4, Myl4, Bmal2, Elf2, Tmem138,
Rrm1, Ykt6, Gmpr2, Hand1, Rab20, Taf9, Phgdh, Btbd9, Psmc3, Trpt1, Gpd2, Irf6, Cand2, Tmem11, Dnlz, Zfp655, Arf4, Taok1, Rell1, Polr3h, Birc3, Arfgap3, MORC2, Cables1, Ncoa2,
Klf5, Ferd3l, Polr1d, Pop4, Crk, Sp4, Mcm7, Per2, Fyb2, Ubap2, Tle4, Smg7, Riok3, Larp1, Mrps31, Abhd14b, Scyl1, Col5a1, Man2b1, Slc49a4, Sars2, Eed, Rhbdf1, Chsy3, Zdhhc9,
Spata24, Gpr61, Gmeb1, Arhgap1, Pdlim1, Lima1, Stim1, Txndc15, Kcnk2, Zfp598, Slc17a5, Bnip3, Thap2, Cxcr4, Arhgap25, Ddi2, Slc4a10, Hoxa5, Myo9b, Cldn9, Cd1d1, Ccdc138, Pitx2, Grpr, Podn,
Zc3h14, Apbb1ip, Rdx, Pcf11, Tnnt3, Slc72a1, Nudcd3, Hip1, Atp2a2, Sema3e, Wdr33, Rp9, L3mbtl3, Gbp6, Ddx42, Irx6, Zfp428, Dbt, Setd4, Lrriq4, Gxylt2, Nbea, Glod4, Fhip1b, Ncr1,
Ptcra, Glt8d1, Cnot6, Gnpnat1, Lrwd1, Timm8b, Plaur, Dtwd1, Sorcs1, Cdyl, Nap1l3, Ager, Eif2ak3, Wwtr1, KIAA1751, Gnl3, Samd7, Rxfp1, Sh3bp4, Usp10, ZNF226, Arnt, Tctn3, Dennd1b, Patz1,
Ccdc86, Mns1, Zfp281, N4bp2l1, Ints3, Col4a4, Slx4, Baz2a, Ash1l, Dnase2b, Mkln1, Hic1, Slc8a1, Fcho2, Ahrr, Brd7, Ifitm5, Sh3gl3, Cidec, Uncx, Arhgap26, Mpdu1, Ralgapa1, Efhd2, Pak5,
Birc2, Cytl1, Srr, C21ORF59, Ascc1, Mios, Ndst1, Ubl5, Bysl, Rbm26, Zbtb33, Rbck1, Adam10, Chmp1a, Tatdn2, Sumo1, Ptrh2, Wnt9a, Rnf130, Grm3, Ralbp1, Syngr1, Per1, Slc35b3, Thbs4,
Tnpo3, C6ORF141, Gpkow, Zfp593, Slc30a7, Castor2, Purb, Creb3, Polr1h, Uvrag, Trappc2l, Rab5b, Ddx19a, Bmal1, Ssr2, Arfip2, Tmem9, Rab26, Xab2, Mdfic, Usp24, Rsad1, Sh3bp1, Ruvbl2, Ctnnb1,
Scn4a

Down-regulated or lower (300):
Adamtsl1, Adat1, Adgre5, Agmo, Ahcy, Ahcyl2, Aldh16a1, Angptl4, Ankdd1b, Ano1, Ap2a1, Apool, Arrdc2, Art4, Asb1, Bmp6, Bmpr1b, Btbd16, C14ORF37, C15ORF26, C16ORF52, C1galt1, C1qtnf3, C20ORF141, C2ORF70,
C3ORF52, C5ORF46, C6ORF118, Cacna1c, Capn9, Caprin2, Ccl24, Ccno, Cd247, Cdk5r1, Cdr2, Cela1, Cfd, Cfh, Cftr, Chaf1a, Chpt1, Chrm5, Cideb, Cma1, Cmklr2, Cmpk2, Cmtm8, Col4a5, Col8a2,
Cp, Crebzf, Cryba2, Cryz, Ctns, Ctss, Cul7, Cyp1b1, Derl3, Det1, Dhrs13, Dhrs9, Dipk1c, Dpy19l4, Dscc1, Dse, Dynlt2b, Ebp, Eddm3b, Eef1d, Efemp1, Eif6, Elovl3, Enkur, Enox2,
Epyc, Eras, Exosc3, FAM127A, Fam151b, Fam184a, FAM90A1, Fars2, Fbxl13, Fbxo28, Fbxo5, Fbxw10, Fcgbp, Fgf18, Fkbp9, Frrs1, Ftcd, Fxyd4, Galm, Gjb5, Gkap1, Glb1l, Gli1, Glra1, Gng7,
Gngt1, Gnmt, Golgb1, Golph3l, Gp1ba, Gpha2, Grm6, Gstcd, Gtpbp10, H1f8, Hacl1, Haus1, Haus4, Hemgn, Hes3, Higd1a, Hmgcll1, Hook3, Htr2b, Hvcn1, Ier3ip1, Ift52, Igbp1, Il13ra1, Il17rc,
Il36b, Impg2, Isg20, Islr, Isyna1, Itgb3bp, Itih5, Izumo1, KIAA0040, Kif26b, Kirrel2, Klhl34, Krcc1, Krt34, Kyat1, Lamp2, Lca5l, Ldlr, Leo1, Lgals3, Lingo4, Liph, LOC102723903, Lonp2, Lpar6,
Lrat, Lrch1, Lrrc14b, Lrrc20, Lysmd3, Macrod1, Mapk6, Ebf3, Marchf3, Masp2, Mbl2, Mcm4, Mcm8, Med8, Megf11, Mgam, Micall2, Cblif, Mmp3, Mrps11, Mtm1, Mtss1, Naa30, Nanos3, Napepld,
NAT6, Nfatc1, Ninl, Nlrp3, Nodal, Nrg4, Nrip2, Nt5dc2, Or10c1, Or1m1, Or2ag1, Or4n5, OR51T1, Or52b2, Ostc, Ovca2, Pabpc4, Pacrgl, Pah, Palb2, Pank2, Pappa, Paqr6, Parp12, Pax2,
Pcbd1, Pcolce2, Pdcd2l, Pdgfrl, Pdik1l, Pex3, Pi15, Plce1, Pld5, Plekha8, Pnp, Poc1b, Pole3, Ppp4c, Ppy, Prrx2, Prss41, Ptbp2, Pter, Pttg1ip, Rab3il1, Rad51ap1, Rasip1, Rbm27, REG1B,
Rfc4, Rfx3, Rhoc, Ric8b, Rnf216, Rpl12, Sardh, Sdc4, Serp1, Serping1, Serpinh1, Sfr1, Sh2d4a, Six6, Slc12a8, Slc22a12, Slc25a18, Slc25a34, Slc26a5, Slc30a10, Slc33a2, Slc34a1, Slc35a3, Slc35e1, Slc35f2,
Slc39a12, Slc39a2, Slc44a4, Slc5a8, Smtn, Sox13, Spmap2l, Srprb, Stk31, STRA13, Styxl1, TAS2R40, TAS2R60, Tchp, Tcl1, Tcp11x2, Tespa1, Tfap4, Tktl1, Tmem150b, Tmem185b, Tmem53, Tnfsf13b, Tnip3, Trim31,
Trim42, Trim68, Trnt1, Trpm3, Tspan8, Tst, Ttf2, Ttpa, Txndc2, Txnrd3, Ublcp1, Ung, Upk3b, Wnt7a, Zbtb49, Zbtb5, Zfand2a, Zfand5, Zfhx3, Zfp182, Zfp263, Zfp276, Znrf4, Zscan10, Zswim5
